Organism: Mus musculus
Source: miEAA, NPInter mature

microRNAs (8):
- mmu-miR-105
- mmu-miR-128-3p
- mmu-miR-129-2-3p
- mmu-miR-15a-3p
- mmu-miR-1930-5p
- mmu-miR-301a-3p
- mmu-miR-301b-3p
- mmu-miR-342-3p

microRNA set: Tmem70
